Organism: Macaca mulatta
Source: Gene Ontology annotations
Aspect: biological process
Evidence codes: IBA biological aspect of ancestor; IEA electronic annotation

Genes annotated directly (2):
- CHP1 (calcineurin like EF-hand protein 1): involved in, IBA; IEA
- FHL2 (four and a half LIM domains 2): involved in, IBA

Genes annotated directly: involved in, IEA (10):
- ACTN3 (actinin alpha 3)
- ATP2B4 (ATPase plasma membrane Ca2+ transporting 4)
- DYRK2 (dual specificity tyrosine phosphorylation regulated kinase 2)
- GSK3B (glycogen synthase kinase 3 beta)
- HOMER2 (homer scaffold protein 2)
- HOMER3 (homer scaffold protein 3)
- MYOZ1 (myozenin 1)
- MYOZ2 (myozenin 2)
- PRNP (prion protein)
- RCAN1 (regulator of calcineurin 1)

GO term: negative regulation of calcineurin-NFAT signaling cascade
Any process that stops, prevents, or reduces the frequency, rate or extent of the calcineurin-NFAT signaling cascade.
Identifier: GO:0070885
Synonyms: down regulation of calcineurin-NFAT signaling cascade; down-regulation of calcineurin-NFAT signaling cascade; downregulation of calcineurin-NFAT signaling cascade; negative regulation of calcineurin-NFAT signalling cascade
Parent terms: is a regulation of calcineurin-NFAT signaling cascade; is a negative regulation of calcineurin-mediated signaling
Regulates: negatively regulates calcineurin-NFAT signaling cascade
